Organism: Homo sapiens
Source: miEAA, NPInter mature

microRNAs (141):
- hsa-miR-26a-2-3p
- hsa-miR-224-3p
- hsa-miR-203a-3p
- hsa-miR-195-3p
- hsa-miR-4291
- hsa-miR-610
- hsa-miR-943
- hsa-miR-369-3p
- hsa-miR-7-1-3p
- hsa-miR-4782-5p
- hsa-miR-106b-3p
- hsa-miR-3145-3p
- hsa-miR-4274
- hsa-miR-219a-5p
- hsa-miR-548i
- hsa-miR-641
- hsa-miR-4319
- hsa-miR-380-3p
- hsa-miR-374b-3p
- hsa-miR-513a-3p
- hsa-miR-140-3p
- hsa-miR-143-3p
- hsa-miR-367-3p
- hsa-miR-30b-3p
- hsa-miR-218-1-3p
- hsa-miR-1180-3p
- hsa-miR-26b-3p
- hsa-miR-152-3p
- hsa-miR-21-3p
- hsa-miR-1265
- hsa-miR-649
- hsa-miR-616-3p
- hsa-miR-3133
- hsa-miR-4272
- hsa-miR-4251
- hsa-miR-454-3p
- hsa-miR-944
- hsa-miR-526b-3p
- hsa-miR-889-3p
- hsa-miR-935
- hsa-miR-539-5p
- hsa-miR-106a-3p
- hsa-miR-449c-3p
- hsa-miR-2113
- hsa-miR-498-5p
- hsa-miR-19b-1-5p
- hsa-miR-548x-3p
- hsa-miR-548k
- hsa-miR-500a-3p
- hsa-miR-3180-3p
- hsa-miR-520g-3p
- hsa-miR-609
- hsa-miR-3163
- hsa-miR-584-5p
- hsa-miR-125b-1-3p
- hsa-miR-495-3p
- hsa-miR-16-2-3p
- hsa-miR-557
- hsa-miR-205-5p
- hsa-miR-548w
- hsa-miR-4324
- hsa-miR-219a-1-3p
- hsa-miR-4282
- hsa-miR-545-3p
- hsa-miR-4307
- hsa-miR-186-3p
- hsa-miR-4263
- hsa-miR-20b-3p
- hsa-miR-151a-3p
- hsa-miR-548c-3p
- hsa-miR-548l
- hsa-miR-20a-3p
- hsa-miR-490-3p
- hsa-miR-1914-3p
- hsa-miR-3065-3p
- hsa-miR-301b-3p
- hsa-miR-522-3p
- hsa-miR-7-2-3p
- hsa-miR-589-3p
- hsa-miR-590-3p
- hsa-miR-508-3p
- hsa-miR-381-3p
- hsa-miR-4256
- hsa-miR-507
- hsa-miR-374a-3p
- hsa-miR-30d-3p
- hsa-miR-17-3p
- hsa-miR-548n
- hsa-miR-154-3p
- hsa-miR-4267
- hsa-miR-300
- hsa-miR-520h
- hsa-miR-29a-3p
- hsa-miR-765
- hsa-miR-563
- hsa-miR-519d-3p
- hsa-miR-4295
- hsa-miR-19a-3p
- hsa-miR-148a-3p
- hsa-miR-130a-3p
- hsa-miR-548a-5p
- hsa-miR-1284
- hsa-miR-19b-2-5p
- hsa-miR-218-2-3p
- hsa-miR-340-3p
- hsa-miR-126-3p
- hsa-miR-1972
- hsa-miR-338-3p
- hsa-miR-130b-3p
- hsa-miR-559
- hsa-miR-30e-3p
- hsa-miR-4318
- hsa-miR-648
- hsa-miR-93-3p
- hsa-miR-548t-5p
- hsa-miR-892a
- hsa-miR-570-3p
- hsa-miR-548d-3p
- hsa-miR-3148
- hsa-miR-105-3p
- hsa-miR-10a-3p
- hsa-miR-548b-3p
- hsa-miR-1185-5p
- hsa-miR-32-3p
- hsa-miR-34b-3p
- hsa-miR-1911-3p
- hsa-miR-1253
- hsa-miR-125a-3p
- hsa-miR-802
- hsa-miR-493-3p
- hsa-miR-877-3p
- hsa-miR-548j-5p
- hsa-miR-670-3p
- hsa-miR-129-2-3p
- hsa-miR-4275
- hsa-miR-153-3p
- hsa-miR-301a-3p
- hsa-miR-576-3p
- hsa-miR-148b-3p
- hsa-miR-548h-5p
- hsa-miR-4325

microRNA set: CAPZA2
